microRNA set: DDX6
Species: Homo sapiens
Database: miEAA, NPInter precursor

microRNAs (2):
- hsa-mir-451a
- hsa-mir-6766
